Set: abnormal corticosterone level
Species: Mus musculus (genes given as human orthologs)
Database: Harmonizome dataset MPO Gene-Phenotype Associations
Description: anomalous blood or tissue amount of an adrenocortical steroid that induces glycogen deposition and regulates sodium conservation and potassium secretion (Mammalian Phenotype Ontology, MP_0003963)
Link: http://www.informatics.jax.org/searches/Phat.cgi?id=MP:0003963
Set type: phenotype
Association: gene-phenotype associations from phenotyping studies of knockout mice
Measurement: association by various assays depending on phenotype

Genes (76):
ACD, ADCY8, ADCYAP1, AGTR2, APOE, ATP1A1, AVPR1A, AVPR1B, CEBPB, CHGA, CLOCK, CNR1, CRH, CRHR1, CRTC2, CYP11A1, CYP11B1, CYP11B2, DBH, DHCR7, DLG4, DRD2, FKBP5, GHR, GRID2,
GTF2IRD1, H6PD, HMGN1, HMGN3, HSD11B1, IFITM1, IL1B, LDLR, LEP, LEPR, LIPC, MC2R, MCHR1, MEN1, MYG1, NMU, NPY1R, NPY2R, NPY5R, NPY6RP, NR3C1, NR5A1, NTRK2, PCMT1, PDE8B,
PDYN, PITPNA, PLA2G10, PLAT, POMC, PRLHR, PROP1, RAI1, SCG5, SELENOM, SERPINA6, SLC18A2, SLC23A2, SST, STAR, TACR1, TBX19, TGFB1, TLR2, TRAF3, UCN, UCN2, VGF, WFS1, WHRN,
ZEB1
